Set: RRP12
Species: Homo sapiens
Database: Harmonizome dataset Pathway Commons Protein-Protein Interactions
Description: ribosomal RNA processing 12 homolog (S. cerevisiae).  (NCBI Entrez Gene Database, 23223)
Link: http://www.ncbi.nlm.nih.gov/gene/23223
Set type: interacting protein
Association: protein-protein associations from low-throughput or high-throughput protein-protein interaction data
Measurement: association by data aggregation

Genes (1114):
A1CF, ABCF1, ABT1, ACAD11, ACIN1, ACLY, ACOT9, ACSM2B, ACTB, ACTC1, ACTN1, ACTN3, ACTR2, ACTR3, ADD1, ADD3, ADNP, AGBL1, AGPS, AHNAK, AIFM1, AIMP1, AIMP2, AKAP1, AKAP8,
AKAP8L, AKAP9, ALKBH7, ALYREF, ANAPC5, ANKFY1, ANXA2, AP2A1, AP2B1, AP2M1, APEX1, API5, ARPC2, ARRB1, ARSB, ASB2, ASF1A, ASPH, ATAD2, ATAD3A, ATG2A, ATG2B, ATIC, ATP2A3, ATP5F1A,
ATP5F1B, ATP5F1C, ATP5F1D, ATP5PB, ATP5PD, ATP5PO, ATP9A, AUH, BAG2, BAIAP2L1, BAZ1A, BAZ1B, BCAS2, BCLAF1, BDH1, BICD1, BMI1, BMS1, BRD8, BRI3BP, BUD23, BUD31, BYSL, C19orf53, C1QBP,
CAD, CALU, CAND1, CAPRIN1, CAPZB, CAVIN1, CAVIN3, CC2D1A, CCAR1, CCDC106, CCDC124, CCDC86, CCDC88C, CCT2, CCT3, CCT4, CCT5, CCT6A, CCT7, CCT8, CDC16, CDC42, CDC5L, CDK2AP1, CEBPZ,
CELF1, CGN, CHCHD1, CHD3, CHD4, CHEK1, CHERP, CHLSN, CHM, CHTF18, CIRBP, CKAP4, CKAP5, CLASP2, CLCF1, CLPB, CLPX, CLTC, CNN1, CNP, CNTRL, COBLL1, COIL, COL17A1, COLGALT1,
COPB2, COPG2, COPS5, COPS6, CPS1, CPSF1, CPSF2, CPSF6, CPSF7, CPT1A, CRY1, CRY2, CRYBG1, CSDE1, CSE1L, CSNK2A1, CSNK2B, CSTF1, CSTF2, CSTF3, CTCF, CTNNB1, CTNND1, CTTN, CUL1,
CUL3, CWC15, CWC27, CWF19L1, DAP3, DARS1, DARS2, DAZAP1, DBN1, DBR1, DDOST, DDRGK1, DDX1, DDX17, DDX18, DDX20, DDX21, DDX23, DDX27, DDX28, DDX39A, DDX39B, DDX3X, DDX3Y, DDX41,
DDX42, DDX46, DDX47, DDX5, DDX50, DDX54, DDX55, DDX56, DDX6, DECR1, DEK, DHCR24, DHRS2, DHX15, DHX16, DHX30, DHX38, DHX57, DHX9, DICER1, DIS3, DKC1, DLGAP4, DNAH2, DNAJA1,
DNAJA2, DNAJA3, DNAJB11, DNAJB2, DNAJB6, DNAJC13, DNAJC9, DNTTIP1, DNTTIP2, DOK6, DPY30, DRG1, DTYMK, DUS3L, EBNA1BP2, EDC4, EED, EEF1A2, EEF1B2, EEF1D, EEF1E1, EEF1G, EFTUD2, EHHADH, EIF2A,
EIF2S1, EIF2S2, EIF2S3, EIF3A, EIF3B, EIF3C, EIF3D, EIF3E, EIF3F, EIF3G, EIF3H, EIF3I, EIF3K, EIF3L, EIF3M, EIF4A1, EIF4B, EIF4E, EIF4G1, EIF4G3, EIF4H, EIF5A, EIF5B, ELAVL1, EMD,
EMG1, EML4, EP400, EPB41L1, EPB41L2, EPB41L5, EPPK1, EPRS1, EPS15L1, ERH, ERI1, ERLIN2, ESF1, ESR1, ESR2, ESYT1, ESYT2, ETV5, EWSR1, EXOSC10, EXOSC4, EXOSC5, EXOSC6, FAM110A, FAM110B,
FAM120A, FAR1, FARP1, FASTKD2, FBL, FEN1, FGFBP1, FIP1L1, FLG, FLNA, FLNB, FLNC, FMR1, FN1, FOS, FTSJ3, FUBP1, FUBP3, FUS, FXR1, FXR2, G3BP1, G3BP2, GAPDH, GAPVD1,
GAR1, GCC2, GCFC2, GCN1, GEMIN2, GEMIN4, GEMIN5, GFAP, GIGYF1, GLYR1, GNB1, GNB2, GNB3, GNB4, GNL2, GNL3, GOLGA2, GOLGA3, GOLGA4, GPATCH4, GPI, GPKOW, GRWD1, GSN, GSPT1,
GTF2B, GTF2E2, GTF2I, GTF3C1, GTF3C2, GTF3C3, GTF3C4, GTF3C5, GTPBP1, GTPBP10, GTPBP4, GUF1, GVINP1, H1-0, H1-1, H1-10, H1-2, H1-3, H1-4, H1-5, H2AX, H2BC12L, H3-3A, H3C2, H4C6,
HACD3, HADHA, HADHB, HARS2, HCFC1, HCFC2, HDAC1, HDAC11, HDAC2, HDLBP, HEATR1, HEATR4, HEXIM1, HEXIM2, HHIP, HJURP, HKDC1, HMGB1, HMGB2, HMGB3, HNF4A, HNRNPA0, HNRNPA1, HNRNPA1L2, HNRNPA2B1,
HNRNPA3, HNRNPAB, HNRNPC, HNRNPCL1, HNRNPD, HNRNPDL, HNRNPF, HNRNPH1, HNRNPH2, HNRNPH3, HNRNPK, HNRNPL, HNRNPLL, HNRNPM, HNRNPR, HNRNPU, HNRNPUL1, HNRNPUL2, HP1BP3, HPSE, HR, HS2ST1, HSD17B12, HSD17B4, HSDL2,
HSPA1B, HSPA1L, HSPA5, HSPA6, HSPA8, HSPA9, HSPD1, HSPH1, HTATSF1, HUWE1, IARS1, IFI16, IGF2BP1, IGF2BP2, IGF2BP3, IK, IKZF1, ILF2, ILF3, IMP3, IMPDH2, INTS1, IQGAP1, IRS4, JUP,
KANK2, KARS1, KATNAL2, KCTD12, KDM1A, KHDRBS1, KHSRP, KPNA2, KPNB1, KRI1, LACTB, LAD1, LAMA5, LAMB1, LARP1, LARP4, LARP7, LARS1, LAS1L, LDHA, LDHB, LGALS7B, LGR4, LIG3, LIMA1,
LIN28A, LIN7C, LONP1, LRPPRC, LRRC1, LRRC47, LRRC59, LSG1, LSM1, LSM14A, LSM14B, LSM2, LSM3, LSM6, LSM7, LTV1, LUC7L, LUC7L2, LUC7L3, LUZP2, LYAR, LYZ, MAGT1, MAIP1, MAP3K14,
MAP4, MAPKAPK2, MARCKS, MARCKSL1, MARK2, MARS1, MATR3, MCC, MCCC2, MCM3, MCM4, MCM5, MDN1, ME2, MED1, MED12, MED13, MED14, MED16, MED17, MED23, MED24, MED27, MED4, MEX3C,
MGME1, MICU1, MICU2, MIDEAS, MIF, MKI67, MLF2, MLLT1, MOGS, MPG, MPHOSPH10, MRM1, MRPL11, MRPL12, MRPL15, MRPL16, MRPL18, MRPL24, MRPL40, MRPL41, MRPL43, MRPL44, MRPL45, MRPL47, MRPL48,
MRPL9, MRPS11, MRPS12, MRPS14, MRPS15, MRPS16, MRPS17, MRPS18B, MRPS18C, MRPS2, MRPS21, MRPS22, MRPS23, MRPS26, MRPS27, MRPS28, MRPS31, MRPS34, MRPS35, MRPS5, MRPS7, MRPS9, MSH2, MSH6, MTA2,
MTDH, MTFMT, MTHFD1, MTREX, MYBBP1A, MYCBP2, MYH13, MYH14, MYH4, MYH7, MYH7B, MYH9, MYL6, MYL6B, MYLK2, MYO1B, MYO1C, MYO1D, MYO3B, MYO6, NAA38, NACA4P, NAP1L1, NARS1, NARS2,
NAT10, NBPF8, NCAPD3, NCBP1, NCCRP1, NCOA3, NDUFA10, NEBL, NEFH, NELFA, NELFB, NELFCD, NELFE, NFATC2IP, NIPSNAP1, NKRF, NME1, NME2, NME2P1, NMT1, NOA1, NOB1, NOC2L, NOC3L, NOC4L,
NOLC1, NOM1, NONO, NOP14, NOP16, NOP2, NOP53, NOP56, NOP58, NOP9, NPLOC4, NPM1, NRIP1, NSD2, NSUN2, NUCLEOLIN, NUDT21, NUMA1, NUP133, NUP153, NUP205, NUP85, NUP93, NUP98, NUSAP1,
NXF1, OBI1, P4HB, PABPC1, PABPC1L, PABPC3, PABPC5, PABPN1, PARP1, PAXBP1, PBRM1, PBXIP1, PCBP1, PCBP2, PDCD11, PDF, PECR, PEG10, PEG3, PELP1, PER1, PER2, PES1, PFN1, PGAM5,
PGD, PGK1, PHF5A, PHIP, PIK3R4, PIP, PIP4K2A, PKM, PKP3, PLCD3, PLEC, PLK1, PLOD1, PLOD3, PLRG1, PML, PNN, PNO1, PNPLA6, POF1B, POLD1, POLD3, POLDIP3, POLR1A, POLR1C,
POLR1E, POLR1G, POLR2A, POLR2B, POLR2C, POLR2D, POLR2E, POLR2H, POLR2I, POLR3A, POLR3C, POLR3D, POLR3F, POLRMT, POM121, POP1, POP5, PPAN, PPIA, PPIG, PPIL4, PPP1CA, PPP1R10, PPP6R1, PPP6R3,
PPRC1, PRDX3, PRDX4, PREPL, PRKDC, PRKRA, PRMT1, PROSER2, PRP4K, PRPF19, PRPF3, PRPF31, PRPF4, PRPF6, PRPF8, PRPH, PRRC2A, PRRC2C, PSIP1, PSMD1, PSMD12, PSPC1, PTBP1, PTBP3, PTCD1,
PTCD3, PTPN23, PTRH2, PUF60, PUM3, PURA, PURB, PUS1, PUS7, PWP1, PYCR3, QARS, RACK1, RALY, RAN, RANBP2, RARS1, RARS2, RB1, RBBP4, RBBP7, RBM10, RBM12, RBM12B-AS1, RBM14,
RBM15, RBM17, RBM19, RBM22, RBM25, RBM26, RBM27, RBM28, RBM3, RBM34, RBM39, RBM42, RBM43, RBM47, RBMX, RBMXL2, RCC1, RCN1, RCN2, RCOR2, RDX, RECQL, RFC1, RFC2, RFC4,
RIF1, RIMS2, RMDN3, RNF2, RNMT, RO60, RPF2, RPL10, RPL10A, RPL11, RPL12, RPL13, RPL13A, RPL13AP3, RPL14, RPL15, RPL17, RPL18, RPL18A, RPL19, RPL21, RPL22, RPL23, RPL23A, RPL24,
RPL26, RPL26L1, RPL27, RPL27A, RPL28, RPL29, RPL3, RPL31, RPL32, RPL35, RPL36, RPL36A, RPL36AL, RPL37A, RPL38, RPL3L, RPL4, RPL5, RPL6, RPL7, RPL7A, RPL8, RPLP0, RPLP1, RPLP2,
RPN1, RPN2, RPP30, RPP38, RPS10, RPS11, RPS12, RPS13, RPS14, RPS15, RPS15A, RPS16, RPS17, RPS18, RPS19, RPS2, RPS20, RPS23, RPS24, RPS25, RPS26, RPS27, RPS27L, RPS28, RPS29,
RPS3, RPS3A, RPS4X, RPS4Y1, RPS4Y2, RPS5, RPS6, RPS7, RPS8, RPS9, RPSA, RRBP1, RRP1, RRP1B, RRS1, RSL1D1, RTCA, RTCB, RTRAF, RUNX1, RUVBL1, RUVBL2, S100A10, S100A7, S100A8,
SACK1H, SAFB2, SART1, SCAF4, SCN1A, SCYL2, SDAD1, SEC16A, SEC61B, SEMG2, SENP3, SEPTIN2, SEPTIN7, SEPTIN9, SERBP1, SERPINB4, SF3A1, SF3A2, SF3A3, SF3B1, SF3B2, SF3B3, SF3B4, SF3B5, SFN,
SFPQ, SGPL1, SHMT2, SHOC2, SHROOM3, SIN3A, SIPA1L2, SIRT7, SLC1A3, SLC25A3, SLC25A42, SLC25A5, SLC27A2, SLC3A2, SLC7A6, SLIRP, SLTM, SMARCA5, SMARCC1, SMARCC2, SMC1A, SMC2, SMC3, SMC4, SMN2,
SMTN, SMU1, SND1, SNRNP200, SNRNP70, SNRPA, SNRPA1, SNRPB2, SNRPC, SNRPD1, SNRPD2, SNRPD3, SNRPE, SNU13, SNW1, SNX24, SON, SOX15, SPATS2L, SPOUT1, SPRR1B, SPTAN1, SPTBN1, SPTBN2, SREK1,
SRP14, SRP9, SRPK1, SRPK2, SRPRA, SRPRB, SRRM1, SRRM2, SRRT, SRSF1, SRSF11, SRSF2, SRSF3, SRSF4, SRSF5, SRSF6, SRSF7, SRSF9, SSB, SSBP1, SSR1, SSR4, STAG1, STAU1, STK31,
STOX2, STRAP, SUB1, SUGT1, SUMO2, SUPT16H, SUPT5H, SUPV3L1, SURF6, SYNCRIP, SYNE1, SYNE2, SYNGAP1, TAF15, TAGLN2, TARBP2, TARDBP, TARS2, TBL2, TCOF1, TCP1, TDRD5, TECR, TEX10, TF,
TFAM, TFB2M, TFIP11, TFPI, TFRC, THBS1, THEM6, THOC6, THRAP3, TIA1, TIAL1, TJP1, TJP2, TKT, TMEM109, TMEM214, TMPO, TOGARAM1, TOP1, TOP2A, TOP2B, TOX4, TP53, TRA2B, TRIM24,
TRIM25, TRIM28, TRIM29, TRIP12, TRMT112, TRMT2A, TRMT6, TRMT61A, TRUB2, TSLIG2, TSLIG3A, TSLIG3B, TSN, TSR1, TTC21B, TTC27, TTF2, TUBA1C, TUBA4A, TUBB, TUBB4B, TUFM, U2AF1, U2AF2, U2SURP,
UBA52, UBAP2L, UBB, UBC, UBN1, UBR3, UBR5, UBTF, UFL1, UNC45A, UPF1, USP10, USP39, USP7, USP9X, UTP14A, UTP18, UTP23, UTP3, UTP4, UTP6, VARS2, VCP, VIM, VMAC,
VPS13B, VPS13D, VPS41, WDR18, WDR33, WDR36, WDR62, WDR74, WNK4, WRNIP1, XAB2, XRCC5, XRCC6, XRN2, YARS2, YBX1, YBX2, YBX3, YLPM1, YTHDF2, YTHDF3, YWHAE, YWHAQ, ZC3H11A, ZC3H15,
ZC3H18, ZC3H4, ZC3HAV1, ZCCHC3, ZCCHC8, ZFP91, ZFR, ZMYM2, ZNF326, ZNF512B, ZNF638, ZNF787, ZRANB2, ZSWIM9
